# neurodevelopmental disorder with intellectual, visual, and language impairment

Organism: Caenorhabditis elegans
Source: Alliance of Genome Resources disease annotations
Evidence codes: IEA electronic annotation

An autosomal dominant intellectual developmental disorder that is characterized by these cardinal features as well as motor delay, seizures, microcephaly, and dysmorphic features and that has material basis in heterozygous mutation in the PIP5K1C gene on chromosome 19p13.

Associated genes (1):
- ppk-1 (PIPK domain-containing protein): implicated via orthology, IEA based on PIP5K1C (Hsa)

Identifier: DOID:0081466
Parent terms: is a autosomal dominant intellectual developmental disorder
